Phenotype: Inflammatory abnormality of the eye
Species: Homo sapiens
Database: Human Phenotype Ontology gene annotations
Description: Inflammation of the eye, parts of the eye or the periorbital region.
Identifier: HP:0100533
Synonyms: Ocular inflammation
Parent terms: is a Abnormal eye physiology; is a Increased inflammatory response
Child terms with annotated genes: Keratitis (107); Blepharitis (67); Conjunctivitis (139); Uveitis (65); Scleritis (9); Episcleritis (5)

Genes with this phenotype in their diseases (16):
- HLA-A (major histocompatibility complex, class I, A): Birdshot chorioretinopathy (ORPHA:179, frequent)
- HLA-DPA1 (major histocompatibility complex, class II, DP alpha 1): Granulomatosis with polyangiitis (ORPHA:900, frequent)
- CYBA (cytochrome b-245 alpha chain): Chronic granulomatous disease (ORPHA:379, occasional)
- CYBB (cytochrome b-245 beta chain): Chronic granulomatous disease (ORPHA:379, occasional)
- NCF2 (neutrophil cytosolic factor 2): Chronic granulomatous disease (ORPHA:379, occasional)
- DNASE1L3 (deoxyribonuclease 1L3): Hypocomplementemic urticarial vasculitis (ORPHA:36412, frequent)
- NCF1 (neutrophil cytosolic factor 1): Chronic granulomatous disease (ORPHA:379, occasional)
- CTLA4 (cytotoxic T-lymphocyte associated protein 4): Granulomatosis with polyangiitis (ORPHA:900, frequent)
- TP63 (tumor protein p63): EEC syndrome (ORPHA:1896, frequent)
- HLA-DPB1 (major histocompatibility complex, class II, DP beta 1): Granulomatosis with polyangiitis (ORPHA:900, frequent)
- FGFR3 (fibroblast growth factor receptor 3): Crouzon syndrome-acanthosis nigricans syndrome (ORPHA:93262, frequent)
- PTPN22 (protein tyrosine phosphatase non-receptor type 22): Granulomatosis with polyangiitis (ORPHA:900, frequent)
- PRTN3 (proteinase 3): Granulomatosis with polyangiitis (ORPHA:900, frequent)
- NLRP3 (NLR family pyrin domain containing 3): CINCA syndrome (ORPHA:1451, very frequent)
- NCF4 (neutrophil cytosolic factor 4): Chronic granulomatous disease (ORPHA:379, occasional)
- CYBC1 (cytochrome b-245 chaperone 1): Chronic granulomatous disease (ORPHA:379, occasional)

Further genes annotated to more specific terms (215):
AAAS, AARS1, ABCA12, ACD, ADAM17, AEBP1, AIRE, ALDH3A2, ALOX12B, ALOXE3, ANKRD55, AP1B1, AP1S3, ARPC1B, ASPRV1, ATOH7, ATP2A2, BCL10, BIRC3, BLM, BLNK, BRD4, BTD, BTK, BTNL2,
C4A, CACHD1, CAPN5, CARS1, CASP10, CCR1, CD19, CD247, CD27, CD4, CD79A, CD79B, CERS3, CHD6, CLTCL1, COL17A1, COL4A5, COL4A6, COL7A1, CR2, CRLF1, CST6, CTC1, CYP4F22, DBR1,
DDB2, DKC1, DNMT3B, DUX4, DUX4L1, EPCAM, ERAP1, ERCC1, ERCC2, ERCC3, ERCC4, ERCC5, ERCC6, ERCC8, EXTL3, FAS, FASLG, FBN1, FERMT1, FGF10, FGFR2, FOXC1, FOXC2, FOXP1, FRG1,
GATA1, GJA1, GJB2, GJB6, GMPPA, GNAS, GPR35, GSN, GTF2E2, GTF2H5, HDAC8, HLA-B, HLA-DRB1, HLCS, HPD, IARS2, ICOS, IFNGR1, IGH, IGHM, IGLL1, IGSF3, IKBKG, IKZF1, IKZF2,
IL10, IL12A, IL12A-AS1, IL23R, IL2RA, IL2RB, IL36RN, IL6, IL6ST, IRF4, KAT6A, KLRC4, LACC1, LBR, LIPN, LRBA, LRP1, LRRC8A, LYN, LYZ, MAB21L1, MALT1, MAU2, MBTPS2, MEFV,
MIF, MPLKIP, MSMO1, MST1, MTTP, NHP2, NIPAL4, NIPBL, NLRP1, NOD2, NOP10, NPM1, NTRK1, PARN, PAX1, PAX6, PIGN, PIK3CD, PIK3R1, PLCD1, PLEC, PLG, PLXND1, PNPLA1, POLH,
PSMB4, PSMB8, PTCRA, PTPN2, RAD21, RAG1, RAG2, RECQL, REV3L, RNF113A, RNF125, RTEL1, SAMD9, SAT1, SCN9A, SDR9C7, SEMA4D, SLC29A3, SLC35C1, SLC39A4, SMC1A, SMC3, SMCHD1, SPI1, SPINK5,
SREBF1, ST14, STAT4, STUB1, STX11, STX16, SULT2B1, TARS1, TBK1, TBX4, TCF3, TCF4, TERC, TERT, TFRC, TGM1, TINF2, TKT, TLR4, TNFAIP3, TNFRSF13B, TNFRSF13C, TNFRSF1A, TRAF3IP2, TRAPPC11,
TRIM44, TYMS, UBAC2, UROD, UROS, USB1, VCAN, VPS33A, WAS, WRAP53, XIAP, XPA, XPC, ZEB1, ZFX
